Organism: Homo sapiens
Source: GeneSigDB
Tissue: Breast
Study organism: Human
Platform: affy_U133Plus2
Source paper: PMID 18794137, SuppTable1d1

Genes (317):
ABAT AC004383.4 AC006978.6 AC017048.3 AC116614.1 AC124303.3 AC159540.1 ADAMTS15 ADAMTS19 ADCK2 ADCY9 ADD3 ADGRE5 ADORA1 AFAP1L2 AFF1 AK4 AMFR ANKH AP000525.8 APEX1 APH1B APLP2 APTX ARHGAP36
ASS1 ATP2B4 ATP8B1 ATRNL1 BAG3 BBIP1 BCL11B BCL2 BHLHE40 BMPER BOD1 BYSL C12orf75 C1orf226 CA12 CADM1 CALB2 CALCR CALHM6 CBX2 CCNA1 CCNB1 CDV3 CELSR2 CEP68
CHN1 CIART CLMB COA4 COL4A5 COL5A1 COPRS COPS9 COX15 COX6C CPE CTD-3233P19.1 CXCL12 CYB5A CYP1B1 DCTN3 DDX19A DFFA DHCR7 DHTKD1 DLC1 DLG5 DOK7 DPY30 DSCAM
DVL2 EGR3 EHMT2 ELOVL2 ELOVL5 ELP2 ELP5 EMC8 EMP2 EMP3 F12 FAM227B FANCG FCMR FDFT1 FGD3 FGFBP2 FGG FKBP5 FLNB FOXK2 FOXO3 FREM2 FRK FTO
FYB2 GABPB2 GATD3 GLS GNB4 GNPDA1 GREB1 GRIK3 GSTO1 GTPBP8 H19 HAUS6 HDHD5 HMGN3 HNMT HPCAL1 HPGD HR HSPA4 HSPB8 IGF1R IGSF1 IL17RB IL20 IL24
IL27RA IRS1 IRS2 IRX3 ITGA2 JADE1 JAK2 JARID2 KAT2A KCNJ3 KCNMB4 KCTD6 KIF20A KPNB1 KRTCAP3 LAGE3 LAMP2 LARGE1 LRIG1 LRWD1 LSM6 LYAR LYPLAL1 LYRM4 LYSMD2
MAD2L2 MAGED4 MAPT MDH2 MED13L MED24 METTL14 METTL5 MEX3A MGP MIDEAS MIR135A2 MIR503 MOCS2 MPPED2 MRC2 MRPL9 MSI2 MT2A MYB MYBL1 MYC MYO16 NAALADL2 NAF1
NLN NOP14 NOS1AP NPEPPS NPY1R NPY5R NREP NRIP1 NRXN3 NSA2 NT5DC3 OLFM1 P4HA2 PAGR1 PAPSS2 PARD6B PARP4P2 PCBD2 PDCD4 PDLIM1 PDLIM3 PDZK1 PGR PI15 PIK3R1
PKIB PLAC1 PLIN5 PMAIP1 PNPLA3 POLR1D POLR1E PPP1R7 PPP2R5A PRKD3 PRMT5 PRSS23 PSMF1 PSMG1 PUS1 RAB11FIP3 RAB31 RAP2C RASA4 RBBP8 RBM24 RBM33 RBMX RERG RFX5
RFXANK RGS22 RHBDF2 RHOBTB3 RHOQ RHOQP2 RMST RNF183 RP11-446H18.3 RP11-551L14.5 RP3-468B3.3 RPH3AL RPL28 RPRD1A RPS6KA3 RRP1B RUVBL2 SAP30 SAV1 SCUBE2 SEMA3F SERPINA3 SERPINA5 SERTAD2 SFPQ
SGK3 SH3BP5 SIAH2 SIGMAR1 SIK3 SIMC1 SINHCAF SKIC3 SKP2 SLC19A2 SLC1A4 SLC22A5 SLC25A22 SLC25A24 SLC26A2 SLC27A2 SLC27A3 SLC27A6 SLC37A4 SLC7A6OS SMPDL3B SPARC SPART SRGAP1 SRI
SRPK2 SRPX2 SRSF7 ST8SIA4 STC1 STMN3 SULF1 SUSD3 SYBU SYTL4 SYTL5 TAF1D TARS2 TBL1X TCN1 TECR TFAP2C TIMM9 TIPARP TMEM164 TMEM167A TMPRSS3 TNIP1 TP53I3 TPBG
TPP1 TSKU TSLIG2 TSPAN6 TSPYL5 TST TTC39A TUBB2B TUBB6 UPK3BL1 UTP14C VCAN YBX3 ZBTB41 ZHX2 ZNF385B ZNF703

Signature: Breast_Creighton08_453genes
Supplementary Table 1d. Gene list of expression in group 4: WT (from tables 2 and figure 2B)
